positive regulation of myelination (GO:0031643)
Homo sapiens, miEAA, GO Annotations indirect mature

microRNAs (292):
hsa-miR-3667-3p, hsa-miR-578, hsa-miR-6778-3p, hsa-miR-660-3p, hsa-miR-4691-5p, hsa-miR-661, hsa-miR-17-5p, hsa-miR-6780a-5p, hsa-miR-498-5p, hsa-miR-122-3p, hsa-miR-4782-5p, hsa-miR-302d-3p, hsa-miR-7157-3p, hsa-miR-519b-3p, hsa-miR-1277-5p, hsa-miR-3116, hsa-miR-483-3p, hsa-miR-520g-3p, hsa-miR-145-5p, hsa-miR-5004-3p, hsa-miR-106a-3p, hsa-miR-5589-5p, hsa-miR-6766-3p, hsa-miR-106b-5p, hsa-miR-5001-3p,
hsa-miR-8069, hsa-miR-6792-3p, hsa-miR-520d-3p, hsa-miR-3910, hsa-miR-520h, hsa-miR-20a-3p, hsa-miR-548x-5p, hsa-miR-4290, hsa-miR-3677-5p, hsa-miR-619-5p, hsa-miR-6773-3p, hsa-miR-3925-3p, hsa-miR-548s, hsa-miR-6736-3p, hsa-miR-124-3p, hsa-miR-410-3p, hsa-miR-6852-3p, hsa-miR-128-3p, hsa-miR-519c-3p, hsa-miR-19a-3p, hsa-miR-5706, hsa-miR-302e, hsa-miR-1184, hsa-miR-30c-2-3p, hsa-miR-6796-3p,
hsa-miR-4537, hsa-miR-3606-3p, hsa-miR-6792-5p, hsa-miR-5008-3p, hsa-miR-6788-5p, hsa-miR-142-3p, hsa-miR-193b-3p, hsa-miR-4446-5p, hsa-miR-214-5p, hsa-miR-6747-3p, hsa-miR-6839-3p, hsa-miR-3689c, hsa-miR-6506-5p, hsa-miR-219a-5p, hsa-miR-658, hsa-miR-378f, hsa-miR-30a-3p, hsa-miR-186-3p, hsa-miR-21-5p, hsa-miR-100-5p, hsa-miR-642a-5p, hsa-miR-149-3p, hsa-miR-195-5p, hsa-miR-30c-1-3p, hsa-miR-215-3p,
hsa-miR-1247-3p, hsa-miR-221-3p, hsa-miR-373-3p, hsa-miR-6875-3p, hsa-miR-520c-3p, hsa-miR-129-5p, hsa-miR-7850-5p, hsa-miR-519d-3p, hsa-miR-29a-3p, hsa-miR-100-3p, hsa-miR-6783-3p, hsa-miR-3909, hsa-let-7c-5p, hsa-miR-497-5p, hsa-miR-7977, hsa-miR-8068, hsa-miR-513a-3p, hsa-miR-6086, hsa-miR-15b-5p, hsa-miR-506-3p, hsa-miR-190a-3p, hsa-miR-5701, hsa-miR-130a-3p, hsa-miR-17-3p, hsa-miR-154-5p,
hsa-miR-1470, hsa-miR-5011-5p, hsa-miR-3613-3p, hsa-miR-2861, hsa-miR-296-3p, hsa-miR-16-5p, hsa-miR-30e-3p, hsa-miR-4705, hsa-miR-4698, hsa-miR-512-3p, hsa-miR-425-5p, hsa-miR-3714, hsa-let-7a-5p, hsa-miR-508-3p, hsa-miR-2467-3p, hsa-miR-382-5p, hsa-miR-5589-3p, hsa-miR-1468-3p, hsa-miR-301b-3p, hsa-miR-222-3p, hsa-miR-374a-5p, hsa-miR-513c-3p, hsa-miR-6799-5p, hsa-miR-5581-3p, hsa-miR-4638-3p,
hsa-miR-31-3p, hsa-miR-378b, hsa-miR-586, hsa-miR-4438, hsa-miR-6072, hsa-miR-194-3p, hsa-miR-18a-5p, hsa-miR-532-5p, hsa-miR-2467-5p, hsa-miR-181b-5p, hsa-miR-520e-3p, hsa-let-7b-5p, hsa-miR-6852-5p, hsa-miR-454-3p, hsa-miR-7151-3p, hsa-miR-1273h-5p, hsa-miR-150-5p, hsa-miR-6749-3p, hsa-miR-130b-5p, hsa-miR-376a-5p, hsa-miR-301a-3p, hsa-miR-320a-3p, hsa-miR-422a, hsa-miR-103a-3p, hsa-miR-5006-3p,
hsa-miR-4635, hsa-miR-455-3p, hsa-miR-4755-5p, hsa-miR-939-3p, hsa-miR-367-3p, hsa-miR-3681-3p, hsa-miR-7112-5p, hsa-miR-6826-3p, hsa-miR-877-3p, hsa-miR-25-3p, hsa-miR-6785-5p, hsa-miR-6514-3p, hsa-miR-581, hsa-miR-6883-5p, hsa-miR-181d-5p, hsa-miR-6836-3p, hsa-miR-4659b-3p, hsa-miR-6829-3p, hsa-miR-106a-5p, hsa-miR-6756-3p, hsa-miR-98-5p, hsa-miR-6737-3p, hsa-miR-377-3p, hsa-miR-6499-3p, hsa-miR-6779-5p,
hsa-miR-3689b-3p, hsa-miR-200a-3p, hsa-miR-7158-5p, hsa-miR-4731-5p, hsa-miR-302a-3p, hsa-miR-582-5p, hsa-miR-9-5p, hsa-miR-302c-3p, hsa-miR-218-5p, hsa-miR-4295, hsa-miR-6781-5p, hsa-miR-148b-3p, hsa-miR-6800-5p, hsa-miR-378d, hsa-miR-622, hsa-miR-4728-5p, hsa-miR-299-3p, hsa-miR-148a-3p, hsa-miR-376a-3p, hsa-miR-383-3p, hsa-miR-25-5p, hsa-miR-526b-3p, hsa-miR-516b-5p, hsa-miR-4782-3p, hsa-miR-3127-3p,
hsa-miR-152-3p, hsa-miR-548c-3p, hsa-miR-330-5p, hsa-miR-15a-5p, hsa-miR-6811-3p, hsa-miR-1343-3p, hsa-miR-4503, hsa-miR-548aj-5p, hsa-miR-760, hsa-miR-5089-5p, hsa-miR-107, hsa-miR-4791, hsa-miR-5693, hsa-miR-548f-5p, hsa-miR-377-5p, hsa-miR-3201, hsa-miR-519a-3p, hsa-miR-1263, hsa-miR-7106-5p, hsa-miR-3120-3p, hsa-miR-378e, hsa-miR-378i, hsa-miR-3186-3p, hsa-miR-335-5p, hsa-miR-93-5p,
hsa-miR-4659a-3p, hsa-miR-204-5p, hsa-miR-6884-3p, hsa-miR-520a-3p, hsa-miR-298, hsa-miR-20b-5p, hsa-miR-101-3p, hsa-miR-3666, hsa-miR-1236-3p, hsa-miR-6891-3p, hsa-miR-1299, hsa-miR-378a-3p, hsa-miR-125b-5p, hsa-miR-29c-3p, hsa-miR-6742-3p, hsa-miR-6791-3p, hsa-miR-623, hsa-miR-526b-5p, hsa-miR-4282, hsa-miR-4667-3p, hsa-miR-3926, hsa-miR-3121-3p, hsa-miR-96-3p, hsa-miR-6832-3p, hsa-miR-6504-3p,
hsa-miR-192-5p, hsa-miR-378c, hsa-miR-193a-3p, hsa-miR-3928-3p, hsa-miR-19b-3p, hsa-miR-92b-3p, hsa-miR-629-5p, hsa-miR-4276, hsa-miR-32-5p, hsa-miR-8080, hsa-miR-330-3p, hsa-miR-30d-3p, hsa-miR-6889-3p, hsa-miR-548g-5p, hsa-miR-130b-3p, hsa-miR-215-5p, hsa-miR-520b-3p, hsa-miR-3938, hsa-miR-30b-3p, hsa-miR-484, hsa-miR-766-3p, hsa-miR-34a-5p, hsa-miR-548aw, hsa-let-7d-5p, hsa-miR-376b-3p,
hsa-miR-3194-3p, hsa-miR-211-5p, hsa-miR-26b-5p, hsa-miR-6516-5p, hsa-miR-4445-5p, hsa-miR-378h, hsa-miR-615-3p, hsa-miR-372-3p, hsa-miR-363-3p, hsa-miR-8063, hsa-miR-93-3p, hsa-miR-3689a-3p, hsa-miR-20a-5p, hsa-miR-92a-3p, hsa-miR-1261, hsa-miR-302b-3p, hsa-miR-216a-3p
